# PMC3181488__F2

Organism: Homo sapiens
Source: Harmonizome dataset PFOCR Pathway Figure Associations 2023
Set type: pathway

Signal-receiving cell–modulation of developmental signalling by intracellular trafficking (Pathway Figure Optical Character Recognition, )

Genes (7):
CBL EGFR KIF16B LRP5 LRP6 PVR SMO

Study: PMC3181488
Link: https://pfocr.wikipathways.org/figures/PMC3181488__F2.html
